Organism: Rattus norvegicus
Source: Alliance of Genome Resources disease annotations
Evidence codes: IEA electronic annotation

Associated genes (4):
- Bcor (BCL6 co-repressor): implicated via orthology, IEA based on BCOR (Hsa)
- Il1b (interleukin 1 beta): implicated via orthology, IEA based on IL1B (Hsa)
- RT1-B (RT1 class II, locus B): implicated via orthology, IEA based on HLA-DQB1 (Hsa)
- RT1-Bb (RT1 class II, locus Bb): implicated via orthology, IEA based on HLA-DQB1 (Hsa)

Further genes annotated to more specific terms (3):
- Camp (cathelicidin antimicrobial peptide)
- Alb (albumin)
- Fpr2 (formyl peptide receptor 2)

Disease: dental caries
A teeth hard tissue disease that is characterized by damage to a tooth that can happen when decay-causing bacteria in your mouth make acids that attack the tooth’s surface, or enamel.
Identifier: DOID:216
Synonyms: carious dentin; Dental caries extending into pulp; Dental caries of smooth surface; Dental caries pit and fissure; Dental Decay; Dental White Spot
Parent terms: is a bacterial infectious disease; is a teeth hard tissue disease; is a Tooth Demineralization
Child terms with annotated genes: dentin caries (2); root caries (1)
